Organism: Homo sapiens
Source: Enrichr library Rummagene signatures
Set type: gene sets mined from supplementary tables of open-access papers
Resource: https://rummagene.com/

Labelled down (31):
- PHB1 (prohibitin 1)
- DAGLA (diacylglycerol lipase alpha)
- TTN (titin)
- RAB39B (RAB39B, member RAS oncogene family)
- CCNK (cyclin K)
- LZTS2 (leucine zipper tumor suppressor 2)
- TSC1 (TSC complex subunit 1)
- KIF13B (kinesin family member 13B)
- USH2A (usherin)
- SLC9A9 (solute carrier family 9 member A9)
- MEGF11 (multiple EGF like domains 11)
- NCKAP5 (NCK associated protein 5)
- TRAPPC2L (trafficking protein particle complex subunit 2L)
- MBD5 (methyl-CpG binding domain protein 5)
- AP2S1 (adaptor related protein complex 2 subunit sigma 1)
- ESR2 (estrogen receptor 2)
- PNPLA7 (patatin like domain 7, lysophospholipase)
- ACTL6B (actin like 6B)
- NLGN2 (neuroligin 2)
- TAF6 (TATA-box binding protein associated factor 6)
- SRCAP (Snf2 related CREBBP activator protein)
- TAF1C (TATA-box binding protein associated factor, RNA polymerase I subunit C)
- EP400 (E1A binding protein p400)
- XPC (XPC complex subunit, DNA damage recognition and repair factor)
- LIN7B (lin-7 cell polarity scaffold B)
- SMAD4 (SMAD family member 4)
- HMGN1 (high mobility group nucleosome binding domain 1)
- KATNAL2 (katanin catalytic subunit A1 like 2)
- DRD1 (dopamine receptor D1)
- RNF25 (ring finger protein 25)
- HNRNPU (heterogeneous nuclear ribonucleoprotein U)

Gene list: PMC8713783-pnas.2113178118.sd02.xlsx-DN Genes L-L5 6-CC
Study: PMC8713783
